WP1763 PluriNetWork
Mus musculus, miEAA, miRWalk Pathways mature

microRNAs (102):
mmu-let-7b-5p mmu-let-7c-5p mmu-mir-100 mmu-miR-101a-3p mmu-miR-103-3p mmu-miR-106a-5p mmu-miR-106b-5p mmu-miR-107-3p mmu-mir-10a mmu-miR-10a-5p mmu-miR-122-5p mmu-miR-124-3p mmu-miR-125b-5p mmu-mir-132 mmu-miR-132-3p mmu-miR-133a-3p mmu-miR-134-5p mmu-miR-136-5p mmu-miR-137-3p mmu-miR-138-5p mmu-miR-140-5p mmu-miR-141-3p mmu-miR-145a-5p mmu-miR-146a-5p mmu-miR-148a-3p
mmu-miR-149-5p mmu-miR-153-3p mmu-miR-155-5p mmu-miR-15a-5p mmu-miR-16-5p mmu-miR-17-5p mmu-miR-181a-5p mmu-miR-181b-5p mmu-miR-185-5p mmu-miR-18a-5p mmu-miR-195a-5p mmu-miR-199a-3p mmu-miR-199a-5p mmu-miR-19b-3p mmu-miR-1a-3p mmu-miR-200a-3p mmu-miR-200b-3p mmu-miR-203-3p mmu-miR-205-5p mmu-miR-206-3p mmu-miR-20a-5p mmu-miR-20b-5p mmu-miR-210-3p mmu-miR-214-3p mmu-miR-216a-5p
mmu-miR-217-5p mmu-miR-21a-5p mmu-miR-223-3p mmu-miR-23b-3p mmu-miR-24-3p mmu-miR-25-3p mmu-miR-26a-5p mmu-miR-26b-5p mmu-miR-27b-3p mmu-miR-290a-3p mmu-miR-291a-3p mmu-miR-291b-3p mmu-miR-292a-3p mmu-miR-293-3p mmu-miR-294-3p mmu-miR-295-3p mmu-miR-296-5p mmu-miR-297a-5p mmu-miR-29a-3p mmu-miR-29b-3p mmu-miR-29c-3p mmu-miR-301b-3p mmu-miR-302d-3p mmu-miR-30e-5p mmu-miR-31-5p
mmu-miR-324-3p mmu-miR-324-5p mmu-miR-326-3p mmu-miR-339-5p mmu-miR-340-5p mmu-miR-34a-5p mmu-miR-34b-5p mmu-miR-362-5p mmu-miR-363-3p mmu-miR-370-3p mmu-miR-425-5p mmu-miR-448-3p mmu-miR-449a-5p mmu-miR-451a mmu-miR-455-3p mmu-miR-466h-5p mmu-miR-468-3p mmu-miR-470-5p mmu-miR-486a-5p mmu-miR-503-5p mmu-miR-511-3p mmu-miR-541-5p mmu-miR-709 mmu-miR-758-3p mmu-miR-7b-5p
mmu-miR-9-5p mmu-miR-93-5p
